Organism: Homo sapiens
Source: miEAA, miRTarBase mature

microRNAs (20):
- hsa-miR-1184
- hsa-miR-1289
- hsa-miR-130b-5p
- hsa-miR-140-3p
- hsa-miR-211-3p
- hsa-miR-2276-5p
- hsa-miR-3127-5p
- hsa-miR-4270
- hsa-miR-4441
- hsa-miR-4469
- hsa-miR-497-3p
- hsa-miR-548aa
- hsa-miR-548ap-3p
- hsa-miR-548t-3p
- hsa-miR-642a-5p
- hsa-miR-6749-3p
- hsa-miR-6754-5p
- hsa-miR-6892-3p
- hsa-miR-7846-3p
- hsa-miR-8485

microRNA set: SLC30A3
